Organism: Homo sapiens
Source: CellMarker 2.0
Tissue: Prostate
Condition: Prostate Cancer

Marker genes (2):
- CK44: experiment (PMID 31155510)
- CK9: experiment (PMID 31155510)

Cell type: LNCaP cell, Prostate, Prostate Cancer
Papers: Small-Molecule-Targeting Hairpin Loop of hTERT Promoter G-Quadruplex Induces Cancer Cell Death. Cell chemical biology 2019 (PMID 31155510)
